GO term: pronephros morphogenesis
Species: Danio rerio
Database: Gene Ontology annotations
Description: The process in which the anatomical structures of the pronephros are generated and organized. In mammals, the pronephros is the first of the three embryonic kidneys to be established and exists only transiently. In lower vertebrates such as fish and amphibia, the pronephros is the fully functional embryonic kidney and is indispensable for larval life.
Identifier: GO:0072114
Synonyms: pronephric kidney morphogenesis
Parent terms: is a kidney morphogenesis; part of pronephros development
Child terms with annotated genes: pronephric nephron morphogenesis (4); pronephric duct morphogenesis (5); pronephros formation (4); pronephros structural organization (2)
Aspect: biological process
Evidence codes: IGI genetic interaction; IMP mutant phenotype

Genes annotated directly (11):
- aifm3 (AIF family member 3): acts upstream of or within, IGI with ZFIN:ZDB-MRPHLNO-170406-4, ZFIN:ZDB-MRPHLNO-170907-1 PMID:28121514; IMP PMID:28121514
- camk2g1 (calcium/calmodulin dependent protein kinase II gamma 1): acts upstream of or within, IGI with hdac4 PMID:29633426; IGI with hdac5 PMID:29633426; IMP PMID:29633426
- cfap298 (cilia and flagella associated protein 298): acts upstream of or within, IGI with ZFIN:ZDB-MRPHLNO-050727-1, ZFIN:ZDB-MRPHLNO-160801-3 PMID:26904945
- hdac4 (histone deacetylase 4): acts upstream of or within, IMP PMID:29633426
- hdac5 (histone deacetylase 5): acts upstream of or within, IMP PMID:29633426
- invs (inversin): acts upstream of or within, IGI with ZFIN:ZDB-MRPHLNO-110808-1 PMID:21498478; IGI with ZFIN:ZDB-MRPHLNO-050727-1, ZFIN:ZDB-MRPHLNO-160801-3 PMID:26904945
- nphp4 (nephronophthisis 4): acts upstream of or within, IGI with ZFIN:ZDB-MRPHLNO-080929-3 PMID:21498478
- pkd2 (polycystic kidney disease 2): acts upstream of or within, IMP PMID:20168298; IMP PMID:28769124
- pls3 (plastin 3 (T isoform)): acts upstream of or within, IMP PMID:33987838
- septin15 (septin 15): acts upstream of or within, IMP PMID:24496452
- snap29 (synaptosome associated protein 29): acts upstream of or within, IGI with ZFIN:ZDB-MRPHLNO-170406-4, ZFIN:ZDB-MRPHLNO-170907-1 PMID:28121514; IMP PMID:28121514

Further genes annotated to more specific terms (13):
- bbs5 (Bardet-Biedl syndrome 5)
- efhc2 (EF-hand domain containing 2)
- ezh2 (enhancer of zeste 2 polycomb repressive complex 2 subunit)
- fn1a (fibronectin 1a)
- fxn (frataxin)
- hand2 (heart and neural crest derivatives expressed 2)
- ift56 (intraflagellar transport 56)
- inpp5b (inositol polyphosphate-5-phosphatase B)
- irx3b (iroquois homeobox 3b)
- nek8 (NIMA-related kinase 8)
- pi4kb (phosphatidylinositol 4-kinase, catalytic, beta)
- slc12a3 (solute carrier family 12 member 3)
- stx16 (syntaxin 16)
